Gene list: GOCC_HIPPOCAMPAL_MOSSY_FIBER
Species: Mus musculus
Database: MSigDB 2026.2.Mm, GO cellular component
Description: hippocampal mossy fiber
Exact source: GO:0097457

Members (7):
Gm45837, Map1b, Mapk8ip1, Mical1, Slc30a3, Slc4a8, Tnn
